# 4-5 finger cutaneous syndactyly

Organism: Homo sapiens
Source: Human Phenotype Ontology gene annotations

A soft tissue continuity in the anteroposterior axis between the fourth (ring) to the fifth (little) finger that extends distally to at least the level of the proximal interphalangeal joints.

Genes with this phenotype in their diseases (5):
- JUP (junction plakoglobin): Lethal acantholytic erosive disorder (ORPHA:158687, occasional)
- NEDD4L (NEDD4 like E3 ubiquitin protein ligase): periventricular nodular heterotopia 7 (OMIM:617201, 1/7)
- DSP (desmoplakin): Lethal acantholytic erosive disorder (ORPHA:158687, occasional)
- RTTN (rotatin): Microcephalic cortical malformations-short stature due to RTTN deficiency (ORPHA:468631, occasional)
- GJA1 (gap junction protein alpha 1): syndactyly type 3 (OMIM:186100, 9/9); oculodentodigital dysplasia (OMIM:164200); oculodentodigital dysplasia, autosomal recessive (OMIM:257850)

Identifier: HP:0010705
Synonyms: Webbed 4th-5th finger
Parent terms: is a Cutaneous finger syndactyly
